# IRF2

Organism: Homo sapiens
Source: Harmonizome dataset JASPAR Predicted Human Transcription Factor Targets 2025
Set type: transcription factor
Association: target gene-transcription factor associations predicted using known transcription factor binding site motifs
Measurement: association by computational motif search

interferon regulatory factor 2. IRF2 encodes interferon regulatory factor 2, a member of the interferon regulatory transcription factor (IRF) family. IRF2 competitively inhibits the IRF1-mediated transcriptional activation of interferons alpha and beta, and presumably other genes that employ IRF1 for transcription activation. However, IRF2 also functions as a transcriptional activator of histone H4. [provided by RefSeq, Jul 2008] (NCBI Entrez Gene Database, 3660)

Genes (2500):
H4C15, H3C7, ALDOB, HIP1R, TYR, FAM111A, HTR3D, PGA4, PGA5, RFTN2, SHOX, PAPPA, BTN2A2, BCL11B, MMP12, ENPP6, CLEC1B, CRKL, TGFB2, CDRT4, TIMM17A, RGMB, PGA3, TEKTL1, RORA,
LACTB, CCN4, TRIM26, PCDHA9, CDH24, NME8, CD36, C4BPA, NEGR1, GPR101, LILRB1, WDR89, NAT8, ZNF574, EBF1, RNFT2, SPRING1, TARP, RPP30, STOML3, SLC26A11, ZNF484, PIGBOS1, MAP1S, FOXI1,
REM2, TG, PKN2, H2AC11, RYBP, SLC39A13-AS1, IFNK, CT45A8, AKNA, HOXD3, LUZP4, XKR3, PCDHB10, HNRNPH2, OMD, TIRAP, PDE4DIP, RAP1A, ZNF674, TBX3, CLEC1A, PLPP6, PNKD, FMC1-LUC7L2, LRRC37A3,
HOXB8, MBOAT4, IFITM2, AGXT2, FMO4, TNFSF10, KHDC3L, TIA1, PSMA2, MRPL32, C3AR1, SDC2, HAO1, TVP23C-CDRT4, SOCS4, PCDHGC3, TENT2, CEP44, ISY1-RAB43, STPG4, ADAMTS3, REXO2, ZNF654, SLC35A5, GORAB,
TERB2, FAM47C, CCDC70, OTP, SULT1C4, TMEM220, FIGN, ZNF705B, GPHN, CD160, SLC9A7, CRACR2A, ZBTB35, IL9R, IMPG2, CNTNAP1, RAB10, IQCF3, NPY4R2, CLCA4, ALAS2, HOMEZ, AGR2, FA2H, REP15,
ANTXR2, TLR1, PRL, MRPL4, PSMA7, BTN2A1, RTL4, PIGB, PARN, RAB27A, LIF, LMO3, CIROZ, PCDHGB3, SLAMF7, SCNN1G, CTNNB1, ARTN, USF1, FRMD4A, RSPO3, MS4A7, MS4A14, VPS54, PSMA4,
ANGPTL7, POLR2K, LINC02893, RNASE9, PLXNA3, CDH19, SLC23A1, RPS4Y2, ATP10B, ACKR4, ZNF396, PCDHA13, ANKRD66, ZNF207, ASGR2, CDC42EP1, GRIK5, CCNB3, CPLX4, PCDHGA4, CSP2, POTEB3, SENP7, TSBP1, GAL3ST4,
COG7, MS4A1, SH3BGRL, FAM9B, EIF4G2, CCNB1IP1, PDE4D, LAIR2, EDNRB, DAZAP2, MISP3, MINK1, E2F6, MARK1, MAML2, ZMIZ2, IL36RN, SCN3A, RSL24D1, PDHA2, EEF1AKMT4-ECE2, PPAN-P2RY11, COL15A1, SMAD4, OR12D2,
STPG2, BRWD3, HRNR, BCL11A, LDLRAD4, VWC2, PRKAR2B, PRMT6, BFAR, PRKD2, PROC, TRPC5, ERAP2, DDB2, REG4, RPS21-DT, PARP14, RTP4, LINC02762, PLAC1, ANGPT1, SLC13A4, TMEM244, OR2I1, GTF2I,
PRAMEF13, TP63, H2AB2, ANTXR1, STK24, HMSD, EN1, PI16, AGMO, OPN3, ZNF521, TNFRSF10B, TUBAL3, RCC2, GLO1, FYCO1, ATAT1, HAPLN4, TMC1, BROX, DEFB115, EFNA5, PTMS, CLNS1A, SPRY3,
GLMN, EVX1, OR10G4, SELENOI, ZNF541, PM20D1, SNX16, FAM216A, C1GALT1C1, IL17RA, SLC38A1, DNAJC24, DCDC1, NFAT5, NMI, FAT4, CWF19L1, KMO, NLRP10, EFCAB6, SENP8, CROT, OR5M3, ITGB4, ZFP14,
TCEAL1, PCDHB15, DRC8, GOT1L1, SSR3, RAMP2, NR4A1, CD1E, MSRB2, STRADB, MUC15, CNTNAP5, MAPRE2, ZNF572, CADM4, CRCP, CRNN, OR51Q1, FEM1C, CRYGS, SLC16A4, LIPI, PCDHA6, BARHL1, DEFA4,
SPAG11B, PARL, MST1R, TNFSF9, P2RX3, PKN1, KRTAP19-1, ELMO2, XAGE1A, EFCAB13, KCTD3, PDE1A, RUNX2, ZNF225, ARHGEF1, ELAVL2, DRC11, DHX29, PCDH17, CCNI, MTREX, SELENOP, RANBP3L, GJE1, GJA1,
PCDHA5, FAM110A, DKK2, CCDC141, A4GNT, UPK3BL1, CD200R1, RFX3, MORN3, SH2D3C, RILPL2, CSRNP3, TXNDC12, TLR6, LRRFIP2, PRORP, CORO7-PAM16, ZNF30, ACOD1, PRIM2, OPCML, CT45A7, ADM, CMPK2, OTX2,
PRAMEF14, LPO, OR4C3, IFNA8, POLR2H, PRPF40B, TCEAL2, BMPR1B, ZMIZ1, CYB5R5, TOX4, ATAD5, SLC40A1, ABCA10, OR14K1, ZIM3, CDHR3, DBF4B, NOTCH1, WDR4, SMOX, SUCO, ZNF883, H2AB1, PBK,
CYSLTR2, MCTP2, IL17F, STRIP1, NKAPL, BHLHE41, TBC1D31, MS4A18, STIMATE-MUSTN1, TMEM174, NTM, NLGN4X, KCNT2, SSX1, RNASE2, CC2D2B, DPP6, OR4F15, PRRG4, PATJ, TMEM35A, LAMB3, VNN1, ARRDC2, BRMS1L,
CARD16, DPEP2NB, ITCH, ACOX3, NINJ2, ACMSD, THRA, PTPRZ1, PDCD4, SMTN, CLASP1, COL25A1, ZNF845, PCDHA8, SIGLECL1, ZBP1, RGPD5, DBNDD2, TRAF1, PRAMEF8, ZSCAN26, PGAP1, TEK, AGPAT4, NUMB,
ARHGAP11B, ZNF251, GRAMD2B, ARHGAP11A-SCG5, CDK20, GSX1, CRBN, TLR4, TNNC2, AFF4, PRIMPOL, CDH10, UQCRB, SMCO1, LMNA, FOXO4, STEAP2, MRPL24, CD69, NME7, BLZF1, PIK3CG, MEX3A, DTX3, ASIC2,
CFAP73, ZFHX3, LSM5, AVL9, ARMCX5, PAFAH1B1, NEUROD1, IGF2BP3, MED13, TGIF2LY, TRIM15, GSTK1, DSCAM, AKR1C2, TMED7-TICAM2, BEND5, CTAGE8, CHRNA6, TNR, HDAC2, CBLN2, SFSWAP, CASP12, OR12D1, DTX2,
GPR83, GPR34, DCAF1, IMPACT, CPNE1, CHTOP, ACE2, NIBAN2, HLA-DOB, NACA2, PYHIN1, FGF14, LASP1, LNX1, P2RY6, H2BC11, OPN1MW3, DEFA3, TMEM207, SATL1, FAM47B, ZNF711, OSR2, RPAP3, PRR3,
GTF2E2, PGAP6, SPINT4, CD37, RNASE3, TRIM49D2, CACNA1C, STARD6, PECR, OR2C3, TTBK1, OR1J1, MED30, SLCO1C1, POLR1D, DHX38, BCHE, SHC1, LRP12, STXBP1, SRGN, CCDC190, H2BC4, LGALS14, AOAH,
SYNPO2, IL1B, SLC52A1, TMIGD2, COL5A2, DEFB129, STAP1, OR6A2, KRT23, PCDHB7, OR6C1, KLK12, PLET1, ZSCAN9, ARHGAP28, GTF3C3, TRHDE, APOL5, HECTD2, DIS3L, OR5M8, PCDH15, DENR, NMUR2, PPRC1,
WSB2, SDCBP, CACNA1A, PCDHB3, USP20, SRY, FERRY3, HLA-DOA, PKHD1L1, SERPINB10, OR10D3, RASSF9, ZNF577, SLC35A1, TMOD3, UGT2B17, TPH1, DEFB105A, AKAP14, FUT9, DZIP3, LY6E, ZNG1E, PCDHGA1, EFCAB9,
LIG4, FKTN, PDYN, ABHD13, ABI2, KLHL8, SPNS1, CYP4Z1, TUSC3, ZCCHC7, RGS21, SELENOF, RIPK2, MPZ, ABCG2, HMGB1, ZNF366, RAB26, FNTA, OR11G2, CCDC149, NPNT, GPX2, ARL4A, NDP,
LY75-CD302, IL4I1, PSMB9, NFKBIZ, ZNF280A, NXT2, GCNT1, TAAR2, ARMC8, N4BP2L2, MSANTD3-TMEFF1, IRF2, ETS1, KCTD6, PJA1, GHITM, APH1A, SYT1, R3HCC1, CLDN23, IL27, MCRS1, LIPF, CYYR1, SINHCAF,
SLC37A3, KHDRBS1, GALNTL6, LYPD4, SNRNP27, GJA10, SLC8A2, OR4P4, OR2B2, PSMB1, ZFP42, SSX3, STK17B, STIMATE, CALB1, BCO1, CASP8AP2, DCAF12, SMURF1, COA6, CDC50A, IL3RA, AZIN2, DIP2B, TAF11L14,
COPS3, TMEM69, PRSS58, TNIP3, ATXN7L1, TDRD7, SYT12, RIPOR2, BUB1B-PAK6, ZNG1F, CCR5AS, CASC3, SSX2, ANKRD42, GLYAT, CD163L1, MAGEB3, H3Y2, CYTH4, IL18, JCHAIN, CCDC148, OR5B12, TXLNB, TMEM91,
ZNF253, ESCO2, ZNF827, RHOF, IFNA1, QPCT, PSMD7, MBOAT1, POLR1B, ABCA1, PAICS, CADPS2, INPP4A, FXR1, SSX5, PDZK1, OR6K2, HTR3B, OLFML3, TNFAIP8, OR2W1, S100B, VDAC2, TMEM208, MRLN,
RUNX1T1, XCL1, MSS51, ABHD16A, YTHDC1, FABP9, C1QTNF6, FRMD4B, BRIP1, SLC25A31, SDE2, IRX5, ADCYAP1, ATP2A1, PEX26, NPSR1, IER5, SCGB3A2, MEI4, OSTC, TMPRSS2, SPRR2F, BCCIP, GPX6, TMEM268,
SLC4A4, KLK10, TPSB2, WFDC1, KLHL4, ABCG8, KRTAP5-11, FLG2, MS4A12, CFLAR, NTRK3, SNX21, ACP2, COG4, GBP4, ACP4, ADAM15, DHDDS, TYRO3, GNG11, DCDC2, GRXCR2, ZEB2, SPINK6, CHMP7,
OPTC, CCDC77, ADAMTS12, NDUFB4, KDM5A, LRRC66, SCARB2, RIMBP2, SCG5, USP25, NR1H3, HSDL2, CRIPTO3, GOLGA8B, BTG2, KCTD13, MOG, CRYBA4, SUCNR1, HSD17B12, EBF2, ZKSCAN4, OR10A6, PZP, TARM1,
LAMA4, DPP4, TMEM106A, PSPN, JPT1, DCTN2, PPIAL4E, RPS6KB1, TUBD1, ABCA6, CHAMP1, CD274, HELLS, CDX2, GNPDA1, NKAIN4, ZYG11B, KDM2B, SERPINB11, SLITRK4, PGM1, STAP2, FBXO8, ENPP7, LTV1,
SFTPA2, INKA2, SCPPPQ1, BPNT1, DEFA1B, DEFA1, DNTT, HHLA2, IL22, MZT2B, CLEC7A, FOLH1, COX17, ASCC1, ADAMTS5, SPAG16, NCOA4, LANCL2, DBT, NUDT19, ARRDC3, FANCD2, OR5K3, CD40LG, CD200R1L,
MAGEB1, L1TD1, ABCA8, F8, SYNPR, OBI1, ASXL1, GPR150, IL33, POLK, FAM229B, SMIM8, MBD3L5, CD19, NVL, ZNF90, OAS1, GOLM2, POLR1F, SCUBE2, PARD3, MRPS10, TNN, RAD51AP1, EBLN1,
OR2AE1, LRIG3, EIF3A, DNAH6, SPAG1, TM4SF1, SRSF5, FOXD3, COG1, CACNG4, SLC18A1, PCNP, OR8B2, CTSK, FBXO40, HSD17B6, ZNF783, IFI44, CARD11, NPEPPS, MICU1, GRM5, PITRM1, HMGN5, BUB1B,
PIGT, MMGT1, FAM174A, ARMC3, ZNF726, MDFIC2, MAGT1, ROS1, AHI1, CAPZA2, PAGE2B, OR52A1, ADGB, SLFN12, TRIM60, ATP6V1G3, RPS27A, DCD, WDR41, CLDN34, TM2D3, SMC4, ZNF791, UNC45A, GABRA6,
PAX1, RARS2, ORC3, CLDN10, CERKL, FNDC1, PCDHGB1, TESK2, DUT, SNPH, DNM3, VPS41, PTER, IGFLR1, GARIN6, CPHXL, SLC25A30, PLSCR5, WDR70, FAM53C, EIF3CL, CDK12, PLK3, KCNE2, SENP5,
PIP5K1B, BICRAL, ANTXRL, CLEC4E, PXMP2, ZNF546, TGM7, CCDC33, PLK4, F9, RXFP3, ST6GALNAC5, GPRC6A, ELP5, HERC3, FBXO34, HCAR1, NUTM2G, SEC31A, MICU3, COX15, MREG, ZNF582, PXDNL, PCDHA2,
ID3, IQGAP1, CMKLR1, OR2T5, BANP, MSANTD5, MOBP, TEKT3, POLR3C, F12, AKR1A1, EIF3D, AGPAT1, ZNF564, RNF5, SSTR3, MBD3L4, AIFM2, MECP2, TRMT9B, PFN2, PDP2, COL17A1, LRRC31, NCKAP5,
RNF141, STK31, SMIM10L2B, CRISP1, OR5C1, KLRF1, NHSL2, VPS72, LRRN4CL, NEMP2, TAAR6, EPCAM, CDC5L, KANK1, LPXN, GCM2, SLCO6A1, METTL25, DET1, NCF4, RUNX3, SLC11A2, NUP107, NOTCH2, NKX6-1,
RFX4, SKAP2, COL12A1, ORMDL2, CHRNB3, UST, KLF16, IZUMO1, LGALS7B, IL2, OR8G1, CFC1, SAGE1, CNTLN, GPRC5A, BNIP2, FGF20, STIL, H3C13, TAAR8, MFSD11, GRIP2, NXF2, MTMR2, DPP10,
NAA35, TMPPE, AFF3, PCDH10, GLB1, OR56B4, SPACA1, KCNQ5, GSTA4, ZNF562, STK38, DAAM2, KCNIP3, AKR1C1, POLR3H, FDCSP, NAA15, ESRP2, POU4F1, KLHL14, SLK, IFI27, THAP9, SCG2, CILK1,
SMIM31, RNF138, ROMO1, ALDH3A2, NFS1, ARPC4-TTLL3, IRAK1BP1, STK36, PPP2R3B, DNAAF6, TENT5A, ERH, GML, GCA, CHLSN, PLA1A, COPS8, DDO, AGBL2, CCDC83, TYW2, FASLG, ACBD5, STAT1, OR2T35,
VSTM4, OR8G3, ERICH2, OR10G6, GPR174, RRP15, ABCC6, OLFML1, TACR1, HTR3E, GTF2F2, UBA7, KRTAP6-1, IL7R, TET2, NDUFB6, ETV7, RAB19, MACC1, PMEL, AXDND1, OR9H1, WDR19, ABCB5, TEX36,
RHOU, MYBPC3, SOX5, ERVFRD-1, GPR88, SLC25A2, DEFB4B, PCDHGB2, OR5M10, THBS1, LRRK2, ADAMTS8, TMEM140, TRDN, TFPI2, ISCA2, XRCC5, LRRC1, PTHLH, RBM26, AOC3, TNIP1, NME9, CYP2F1, OR51B2,
UNC5D, VSTM5, ABHD17C, ACTR1B, GRAP2, THUMPD1, ADGRB3, SPDYE21, BCL2A1, TMTC2, WFDC11, ZNF488, NUP54, ARID3C, SRSF4, PTPRF, RC3H2, ZNF570, PLEKHA6, OSTN, ARAF, ALG8, PCDHGA5, ATP6V0A1, UGT3A2,
SSX7, PRDM1, SBF2, LUM, EP300, TRMT61A, USP26, SMCP, SCYGR10, PDCD1LG2, RICTOR, RAB40AL, TMED7, NOX1, OGFOD1, DHRS3, DERL1, ASS1, SOX4, TFPI, MSX1, GDF3, RIGI, CCDC171, CBLL1,
TMEM33, LRRC9, HERC4, TRIM50, VAX1, ECM2, SETD1B, BOLA3, COL4A2, ACOT1, NSF, MYOF, SLC1A4, FKBP6, TRMT44, CRISPLD1, MRPL15, UGT2B10, TTI2, CLCA1, EFR3A, EFS, HEPACAM2, DSG4, CUL4A,
ZCCHC3, MBNL2, SLC18B1, TAF9B, OOSP4B, GFY, OTOP3, MAB21L2, ZBED5, GATM, AFG2B, GOSR2, LRRC2, GABRA4, MICAL2, TUBA3E, OR6C6, ICE2, ZNF609, LIN9, TOGARAM1, DNAAF4, VGF, EFCAB7, RUFY4,
CGN, GLRA1, OR51A4, YIF1B, ABI3BP, YY1, ZNF716, PDE7B, OR2J2, MRPL50, TMCO6, FAM186A, PHLDB2, NPIPB7, SLC1A1, FAM13B, RMP64, CHST7, LGALS13, FGFR1OP2, EPGN, COL21A1, TUFT1, CAAP1, CHGA,
CACNA1D, CASP5, SSTR1, RAB11A, UGT2A3, DLC1, GPR87, SPATA31C1, INTS13, FDX2, FCSK, CDIPT, CTSV, EIF5AL1, FBXO43, TRMU, MS4A2, CCDC182, FBXO38, PSMA8, OTOGL, OR10G2, GATB, UNC13C, GPR55,
PARP8, CD48, PTP4A1, BEST3, SPATA24, NFIA, PLPPR2, NFILZ, LNC-LBCS, HSFX4, CHMP4B, LGALS12, ABCB1, SLC6A15, IL20RB, TAS2R50, POM121L12, RAD51B, AGPAT2, LRRC63, DDOST, ANKEF1, NR3C2, CCNT2, ZNF681,
SLC41A3, FTHL17, OR2T8, WAPL, MAP2K5-DT, CKS1B, FTCDNL1, OR8J3, PSMD14, SCRN2, TP53BP1, ALPK1, ZMYND12, PPCS, ADH6, SLC5A12, ERMP1, FAM131B, VPS18, PCDHB9, AP4S1, SCCPDH, ZNF98, COX7A2, CDK1,
C1QTNF9B, CAPN1, PLAAT1, TASL, TRARG1, METTL25B, DEFB132, HSD11B1, WNK3, EHF, CNTF, DAZL, TAF2, CIB3, NENF, SERPINC1, DCAF17, AMPD2, BRCA2, MX1, GCC2, ARHGEF5, PRRG1, CATSPER2, ICE1,
GPATCH8, CASP10, HIVEP1, PABIR2, TAFA3, MMAB, SPANXA2, SPINK9, RBCK1, ITM2C, GANC, DDX55, NFE2, OR4X1, FNDC3B, TCEAL6, COPZ1, STEAP1B, SPINK1, CFAP74, PLCXD2, SACS, TSPAN5, VGLL2, RTL9,
IRAG1, GDI2, TPD52L1, NCOA7, SCN1A, TRAPPC8, SHOC2, POLR3D, RB1, KCNK2, STAG2, AMPD3, NAALAD2, MSI2, SMCR8, MED12, LYRM1, ATP13A4, TMCO2, POLD1, DAD1, BZW2, ELOC, GCHFR, SULT1E1,
HERC1, VRTN, MAB21L3, MRAP, GP2, MYF6, ALDH6A1, FUT5, RFC3, ABCD4, DMRTC2, COPG1, OR13C2, VAMP8, VRK1, NOS1AP, PPFIA2, GTF2IRD2B, DNAJC6, FAR2, PCDH11Y, FGFBP2, FASTKD3, ZNF608, COL3A1,
TRPC1, VN1R1, NIPSNAP2, NIBAN3, DEUP1, HLA-DQB2, GRIA4, PDHX, PCDH18, VWA2, MKRN3, ZP4, LALBA, KRT12, ADGRF1, TRPM1, IL32, RPE, PSTPIP1, TRAF6, RASIP1, OR13C9, FNDC7, SRP19, TMEM245,
TP53RK, SYCP2L, CUTA, SLC26A4, ADAMTS6, SLFN11, SYNJ1, PCDHA1, PARK7, OR2A14, IL6, MRS2, CELA2A, METTL9, CNTN5, XKR7, RAG1, ZNF721, MYOCOS, SHISAL2B, OR52N1, HPGDS, CEP128, THOP1, FBP1,
TRIM43B, OR9Q2, PLA2G4A, POTEI, FGF13, ZNF296, TBXAS1, TRIM64C, KRTAP13-4, IFT122, BMP6, TMEM123, KLHL24, NEB, KAT8, APOA4, ZNF100, OR5K4, PCDHB5, DACH1, OR4F17, JTB, MYT1L, PMPCB, SRGAP1,
TINAG, DUSP18, ZSCAN32, SLC17A3, SERPINB8, OR52K1, TCP11X1, OR5D14, ZNF626, MKRN2, CCAR2, MATN1, STAB2, CYP3A43, PDE10A, NUDT15, YY2, CACNB3, TNFSF11, TIMELESS, GUF1, ZNF45, LIMA1, NBPF19, COQ10B,
ENAH, SUCLA2, CFHR3, WEE2, ARF6, NBPF6, MOV10L1, MYH4, DENND11, H2AC25, ADGRL4, RGS8, PEX11G, ZNF519, ISL2, SPIRE2, KRTAP19-7, TIGAR, DDX56, LANCL1, NEFM, ITIH4, CA10, GNAO1, SLC3A2,
SLC2A12, RSPO2, ZNF106, SLC25A48, TMEM25, LY86, CD300LG, ID4, TAF1C, NTMT2, SMIM30, FAM236C, GLUL, ALDH3B2, SCPEP1, TIMM10B, ANKUB1, GPRC5D, ASCL3, ACADM, NPL, PNLDC1, UBE2U, IRAK3, SLC35G4,
ARHGEF7, EQTN, PIK3CA, SYK, GSTCD, TSPO, ARFIP2, CHD9NB, NFYC, INF2, RANGAP1, SERPINA9, CCDC159, CLK3, PDCD1, ZC3H4, AHSP, APOBR, PSIP1, GIMAP5, LAMC2, TGIF2LX, PPARG, ARFGAP1, OR8D1,
KRTAP22-2, FAM178B, MYH10, OAF, COX8C, BCO2, GRID2, TECR, MYH1, PHF14, TCIM, EPCIP, EPB41L1, HERC2, FBXL22, PCDHA12, PRIM1, PAGE2, APOH, TMSB10, ACSM4, BCAS2, GABRG1, SPPL2A, DENND4C,
MMP27, TRIM39-RPP21, COX16, ADAMTSL1, OR4S2, PRKAB2, ZDHHC7, ZNF462, RPL41, CCDC18, SLPI, RPL15, CCNT1, SPRR2D, STX19, GRAMD1A, RAB3GAP1, FKBP1C, ERG, DOCK2, ABHD12B, FASN, OAZ3, CTNNA2, TM2D1,
TMEM132E, TAF5, CDC42SE2, ARGFX, GALNT3, SPINT2, UEVLD, GALP, NOVA1, SERPINF1, GSG1, BAAT, SYNJ2BP, TBX15, MAGEB16, KRTAP10-11, SNRPF, SYNJ2BP-COX16, C1QTNF2, DDX18, ZNF705A, SMPX, C1GALT1, SEPTIN14, MISFA,
H2BC18, SLC38A3, RBM28, NIT2, SPATA31E1, OR2M3, SULF1, OMG, ITLN2, PAFAH1B2, ST18, PRPF18, ZFYVE26, DTNA, CPSF6, SRFBP1, FAM24A, CUTC, E4F1, TMEM212, OR2Y1, CCDC127, MSH6, ZC3HAV1, CIP2A,
PRRT1B, PSMB7, LGALS9C, CD27, TNKS2, ZFP91, HOXD4, AASDH, ARL14, MT1M, MEIOB, SSH2, MPP2, INIP, NDUFA5, PSMC5, NDUFS4, OR2A12, RNF212B, SH3D19, RPF1, ACSL3, SPRR2E, IFNA17, GBA1,
NSRP1, MYLK4, INPP1, SAMD5, HOOK2, SERPINB13, ATP2C1, CASS4, ABHD17B, CFAP221, JAM2, ASCL1, CD109, EYA1, ANXA2R, TMEM39B, ZNF268, DNAAF3, RGPD8, IFT140, IL12RB1, SUMO4, CXCL10, CRAMP1, TEX53,
SPTA1, MXRA7, PDAP1, OCIAD1, ZNF620, RNASE10, OR5T3, SLITRK1, GLMP, ZNF619, AMELX, SGCB, ARHGEF18, NUDT9, KCNJ8, TCF7L2, RUNDC3A, CDH6, OR11H2, CDY2A, SLFN13, HRH2, PTPRR, LIPC, HSP90AB1,
UTS2, SLC35A3, MAGI1, COL24A1, NECTIN2, H2BC13, H2AC4, CALCOCO2, COX7A2L, PLAC9, SFRP4, PGK2, CDH11, FEZF1, OR13A1, DCAF8L2, FCAR, TMEM156, TRAF3IP3, DEFB128, RTEL1, ZNF761, INTS2, MLNR, WWTR1,
MOGAT3, CABLES1, ABHD16B, KHNYN, STK17A, ENPP1, CAPN13, RBMS3, UBTFL1, STMN3, UFL1, KNOP1, GCNT7, MAPT, SSR4, MRPL40, OR2T10, SCGB1A1, FAF2, CENPF, ATXN3, TMPRSS11D, KCNAB2, PACSIN1, IQGAP2,
SLC7A11, TUT4, SLC17A4, PACRG, FERMT2, LENEP, IKBKG, SARNP, JPH3, SGCZ, TRNT1, KIF20B, FLII, DCUN1D1, IL5RA, KIZ, HIVEP2, GPR85, HOXC10, LDB2, CRYBA1, RAB29, WDR3, CLEC4G, MTFR1,
TRAPPC12, MAN2A2, SLTM, TMPRSS13, ANKRD30B, DYRK3, TSHR, CLVS2, GAP43, CCSER2, MMS22L, SNRPG, HS2ST1, POU2AF3, RFPL4A, PGR, PLD3, OR7G3, FZD9, NKTR, GLRA3, PAX2, EGFL7, MED24, NYAP1,
RAB38, CHST2, NUP155, SLC34A1, GALNT6, SESN1, NECAP2, NME1, PABPC3, CEP57L1, TFF2, OR6C68, GBP7, IL6ST-DT, KRT37, P2RY10, RANBP17, MICA, TECTA, DACH2, LCA5, SMIM19, IFRD1, MAP3K19, CPSF4L,
PPP1R12C, CD3E, IDNK, CDK16, RFXAP, IL9, RALGAPA1, ADAM30, RNF25, TRIM2, MMP8, SSX4, NUP62CL, AGTR2, TSGA13, COLEC12, CDKL3, PSMB8, DHX58, IFNL3, RAET1E, NSUN6, ARL5B, PLSCR4, MVP,
HTR2B, SHMT2, OCM, APOL6, PLXNB2, VAMP7, PCDHB11, APOL3, SLC6A4, SECTM1, GOLGA6L7, NREP, PRSS8, CRYBB1, CLCN4, TRIM74, NOD2, CYS1, CSNK1G3, RAB23, SLC30A4, PLEKHG1, UQCC1, NDUFV3, CDH15,
OR9Q1, ZNF816-ZNF321P, NABP1, NAPG, TSSK2, PARP16, ZNF816, EED, CBX8, GOLGA6A, ERAP1, IGFBP6, ZNF280D, NR6A1, MUC7, OR1B1, DSPP, SYNDIG1, SLC39A9, ZNF267, MINDY4B, XRCC1, DBR1, P2RY12, TAC1,
CDR2L, ZNF292, VASH2, PKP4, PRICKLE1, CHRNG, ECI2, RPL39L, FASTKD5, GOLGA8A, MYF5, MRPL44, GNAT3, CCNB1, ALDH4A1, SCAND1, EIF2A, ARPC3, RSPH4A, HPS3, OOSP4A, GOLGA8S, GOLGA8F, PEX5L, RASSF3,
TTC8, LRRC53, SLC9A8, SLC22A1, KHDC1L, TTR, SNAPIN, THAP12, CALCRL, ZWINT, APOL4, TRPC6, MTNR1A, SEMA3A, RBM41, KL, HAT1, LARGE1, ZNF841, DPM3, CREG1, SOBP, P3H2, IFNA6, ZC3H15,
RMI1, ZNF551, CD1C, ZNF432, ACOT8, RPS12, ZSWIM3, MCMDC2, FRG2C, TMEM106B, LCE3A, TMOD4, ZNF836, CRNKL1, RBM20, CDH18, FOXJ2, ELOF1, ZMYND11, CARD6, SLC5A5, ANKRD2, TOMM7, OR51I1, NABP2,
PFKFB3, NRXN3, OR4K15, PIGV, FRMD6, FAM162A, GNPDA2, MASP1, BMPR1A, GOLGA8R, GOLGA8O, ADAM19, SERPINB6, NCOA1, ENTPD4, BDH2, KPNA2, SOX30, STRADA, ATP8A1, RRAD, PUF60, OR8D2, RBM43, ARHGAP18,
PLPP4, ZSCAN5C, OR5D3, DIAPH2, MARK4, PSMD8, ARIH2, TTC36, OR52B2, RPL30, MLLT10, CRYM, GATA6, EMILIN2, RSBN1L, CARMIL1, SMPD3, ATP7A, NCR1, PTH2R, KCNN1, PHF8, CRYBB2, RNF19A, SACK1F,
OIT3, KIF24, STK4, NSMF, CYP2U1, NUDT2, DUXB, GGACT, TRIP11, TRAPPC6B, OR8B3, MAGED4B, ROCK1, DSE, SSR1, HOXD1, SUPT16H, MTRF1, TSLP, GRK7, RNLS, ASAP1, ITLN1, PRRX2, TMX3,
CEACAM21, MDN1, KAT2B, NUGGC, ZNF808, SLC6A1, NDUFA10, CYB561A3, C1QTNF9, TAF13, PELI1, LYPLAL1, YIPF1, BLTP2, CHMP1B, ANKRD53, ILDR1, ZSCAN10, SLC25A53, KRTAP6-3, SCGB2A2, PRKG2, NAP1L5, NUMA1, BOLA1,
DEFB105B, SLC22A9, STX7, KIF22, PCDH7, RPL27A, MBLAC1, SPOCK1, SPDYE5, PCDHB12, TRIM66, DNASE2B, CYCS, HEY1, RCAN2, H2AC21, SRBD1, TSPAN19, EFCAB10, LY9, LRRN3, TMEM186, PRPF3, TANK, CHRM1,
PATE2, MLKL, HYOU1, KRTAP20-2, FBXL15, CYSTM1, LRRIQ1, SLCO1B1, SLC9C1, TRPC4, NANOS3, SDR9C7, RXFP1, IFNA4, SWT1, DNAI2, TAB2, CFAP43, SART3, EGF, SLC2A5, SPRR2B, GBGT1, CEMIP2, PGCKA1,
VPS13C, ACSS2, MARK2, AEN, USP15, PROS1, ARL13B, TRPC4AP, CCDC185, GPR12, HS3ST4, GABRP, BAG4, ARMCX3, GSK3B, GEMIN7, DIDO1, PABPN1, CENPN, NOL4, SLC16A7, TRIQK, LNX2, PDE6C, LDHD,
ITFG1, TOP3A, TLR7, ZNF770, NARS2, DOK5, GOT2, IFNA14, CALHM5, CSNK2A2IP, FKBP15, PCDH20, KCTD16, DYNLL1, POLN, ANKS4B, HNRNPC, FAM177B, LAYN, ZKSCAN5, EPX, ZBED2, VPS39, KRTAP5-2, NR4A2,
PGGT1B, RXRB, SP9, SHCBP1, ZNF610, WDR5B, TRAT1, HAUS3, INSM2, NAA60, ZNF19, CFHR5, NAIP, OR10K2, STPG1, SPRY1, YIPF5, PRXL2C, PRR23E, SMIM44, TMSB15C, GOLGA8K, TIAL1, FBN1, CTSO,
FCRLA, UBALD2, TMEM138, UGT2B15, SRRM2, ASH1L, MSTO1, TAS2R43, NKPD1, DCAF10, MYRIP, MAST2, RASSF6, TTC5, OR4C12, USP53, HENMT1, ATG14, CASP4, CASP9, PPP1R9B, PLCG1, ADGRE3, TRPS1, CSRP1,
NUSAP1, PLEKHG5, MCM10, LRFN5, OR6T1, GOLGA6L4, RPL18, ZNF254, ZNF460, TBC1D2, TEX261, TSPAN1, OR5M9, NOP53, DYNLT5, MBD3L2B, OR2B8, GOLGA8G, KRTAP1-3, CDH12, CD59, SCML1, KRT14, TSPAN10, KPNA4,
ARHGEF6, PLA2G1B, HMMR, KLHL20, CHRDL2, ZNF395, OLFML2A, NBEAL1, KRT76, ITGB3BP, NUDCD2, PARP11, TRA2A, LY6G6F, SLCO4C1, CSE1L, NF2, VEPH1, MED28, NR3C1, ZNF174, OR1F1, IFIT1, TRIM68, CCNG2,
PEX12, COL6A3, NT5C3A, KRTAP23-1, MTFR1L, GLIPR1L2, OOSP1, IFNA10, TLCD5, CCDC191, SCYGR3, VMO1, ACACB, GPR146, KRTAP3-2, OR4D1, NUDC, TSLIG3A, ITGB2, SLC22A24, ATRX, HEATR5B, RFX5, NSUN3, TMEM54,
SLITRK3, KCNH8, GPATCH11, DNAH7, SLC35E3, BOD1L1, OTX1, EMC4, FTSJ1, CHD3, CHD9, GNRH1, RGPD1, HADHA, TINAGL1, ZSCAN5B, OR11H6, MIER3, TRAP1, SRR, TAS2R38, PRB3, VIT, CLDN2, METTL4,
NDC80, TRIM39, CNIH1, MARCHF2, EOLA1, MCTS2, ETDC, KRABD2, NR1D2, FOXF2, GNS, IST1, DYNC2LI1, SAP30BP, PTAR1, DNAH10, WDR75, CSF3R, UFM1, GLTPD2, ZBED6, ARRB2, CCNY, ADAM20, DCAF11,
ZBBX, PRDX1, SNTG1, SPINK13, FBXW2, OR1L8, LUC7L2, DUSP19, ISG20L2, LRTOMT, LNP1, TNFRSF13B, ZC3H11A, TMPRSS11E, MICAL3, ZDBF2, SYVN1, LEF1, RECQL5, RBM4B, TBC1D30, SPRR2A, KCNQ4, SYNGAP1, ZNF524,
PDE4B, PHF20L1, TOMM70, CERT1, MINDY1, PRUNE1, LRRC51, TENT5B, SPDYE8, MTCH2, RDM1, NXF2B, CKMT2, OR5B3, SPHKAP, CHST11, TSLIG3C, RNASEH2A, ZDHHC22, CCDC25, MRAS, PFKM, WDR48, NANP, IL13RA1,
BABAM1, PARP15, LRRC30, LY6G5B, CIRBP, BMP1, ZBTB37, TDRD6, KRT25, SERPINE3, NDST3, PPARGC1A, GNL3, SLC26A7, SRF, FEZ2, SLC25A15, GZMK, GJD3, XAGE2, PCDH11X, HSBP1, OR8G5, TYROBP, AKR1C8

Link: https://ncbi.nlm.nih.gov/gene/3660
